# central conducting lymphatic anomaly

Organism: Drosophila melanogaster
Source: Alliance of Genome Resources disease annotations
Evidence codes: IEA electronic annotation

A lymphatic system disease that is characterized by dysfunction of the thoracic duct or cisterna chyli, leading to a retrograde flux of lymphatic fluid or abnormal drainage of lymphatic fluid and that has material basis in heterozygous mutation in the EPHB4 gene on chromosome 7q22.

Associated genes (1):
- Eph (Eph receptor tyrosine kinase): implicated via orthology, IEA based on EPHB4 (Hsa)

Identifier: DOID:0081030
Synonyms: central conduction lymphatic anomaly; HFASD; LMPHM7; lymphatic malformation 7; nonimmune hydrops fetalis and/or atrial septal defect
Parent terms: is a hereditary lymphedema; is a autosomal dominant disease; is a atrial heart septal defect; is a Hydrops Fetalis
